# proteasome-associated autoinflammatory syndrome 1

Organism: Rattus norvegicus
Source: Rat Genome Database disease ontology annotations
Evidence codes: ISO sequence orthology

A proteasome-associated autoinflammatory syndrome that is characterized by early childhood onset of annular erythematous plaques on the face and extremities with subsequent development of partial lipodystrophy and laboratory evidence of immune dysregulation and that has material basis in homozygous or compound heterozygous mutation in the PSMB8 gene on chromosome 6p21. Digenic forms of PRAAS1 can be caused by heterozygous mutation in the PSMB8 gene and heterozygous mutation in either the PSMA3 gene on chromosome 14q23 or in the PSMB4 on chromosome 1q21.

Genes annotated directly (3):
- Psma3 (proteasome 20S subunit alpha 3): ISO from ClinVar
- Psmb4 (proteasome 20S subunit beta 4): ISO from ClinVar
- Psmb8 (proteasome 20S subunit beta 8): ISO from OMIM; ISO from ClinVar PMID:21129723

Identifier: DOID:0050553
Synonyms: ALDD; autoinflammation, lipodystrophy, and dermatosis syndrome; CANDLE; chronic atypical neutrophilic dermatosis with lipodystrophy and elevated temperature syndrome; JMP syndrome; joint contractures, muscular atrophy, microcytic anemia, and panniculitis-induced lipodystrophy
Parent terms: is a autosomal recessive disease; is a proteasome-associated autoinflammatory syndrome; is a digenic disease
